Gene set: HPAFII
Species: Homo sapiens
Database: Harmonizome dataset Achilles Cell Line Gene Essentiality Profiles
Set type: cell line
Association: gene-cell line associations by sensitivity of cell line to gene knockdown
Measurement: relative cell proliferation

Increased fitness (218):
IGFBP6, NUDT9, SRPRA, STAMBPL1, DTX3L, RAPH1, ZNF792, NUAK1, SLC4A5, ADCYAP1R1, BRPF3, UBR5, OR10A5, FCGR2A, EP300, TIMP3, ZNF599, MAGI1, SKI, SEMA6D, GALNT7, CABP1, CACNB4, ZEB2, SLC16A1,
IL10, CSF2, ID4, FBXO34, SPINK1, RBKS, USP1, DRD2, FXR2, RBM19, TRUB2, TUBA3C, ZFX, ZNF439, WHR1, POLR2H, CNBP, DSG4, DEGS1, WDSUB1, SLITRK4, NEK5, ABCA7, WARS1, UTRN,
PRB4, CCND3, TBX5, MDM2, PCDH15, WDR90, HAL, TMOD4, FOXD2, HOXA6, ADPGK, MELK, PROKR2, PTRH2, SEPHS1, OR10A2, HLA-DRB4, CES1, AP1G1, CDK19, FCGR2C, OCRL, EIF2AK2, CEACAM1, HSPA1A,
DNAJC12, PDE6G, MAPK4, TRAIP, SLC37A1, MARK3, HADHB, NLN, RRAGA, ULBP3, POP5, PBX1, CHML, PRKG1, ZNF613, ATP1A4, IL18R1, SATL1, PAN2, DPRX, CAB39, ZNF213, RRAGB, CLK3, SLC26A1,
CAMK4, SSX6P, ZNF433, CERT1, BAG1, UGT2B15, SLC25A20, SLC25A15, NUDT1, ATF2, MEF2C, TRAT1, FOXL1, PLSCR4, HACL1, TRIB3, DRG2, SYNCRIP, LHB, LENG8, INHBA, CDC37, OGDH, ARID1B, DECR1,
NAAA, STEAP3, CIRSR, SSX3, DHRS13, EBAG9, LYRM7, ZNF780B, PLSCR1, BRIP1, SNAPC2, CYP17A1, CCNJ, ADAT3, FBXL20, PPIL4, STX4, AKNA, TIPRL, GHSR, SRGAP2, ATM, HCFC2, CD59, IL2RA,
AMELX, ATP1A2, ADCY7, PLK4, ZFP64, CCL5, IDH3G, DBH, EFHB, ZNF681, SLC19A2, ABCD3, PPP2CA, ZNFX1, QRFPR, DMAP1, MMP28, PCDHB9, SQOR, GNPNAT1, SLC15A2, DCLRE1C, CLEC3B, FGG, EPAS1,
NELL1, TACC3, SEMA3D, TAS2R42, PSEN1, CEBPA, KCNJ6, ALDH2, SAE1, GPR78, GRIA4, OR3A3, RNF212, PLPPR1, GAB1, BCR, CTCF, CBX6, PDE9A, FOXE3, TAS2R31, VPS13B, FFAR2, HTR2B, MEX3C,
PDILT, PLK2, PLSCR3, PLPPR2, RRN3, RB1CC1, ZNF680, IRX3, ZNF737, IKZF2, FOXD3, FRAS1, POLR2J, ALDH1B1, ADAMDEC1, KIF1B, PRDM5, GNAT1

Decreased fitness (207):
EDF1, ANK2, SLC6A8, DLG2, GBX1, APEX1, SLC6A10P, COX7A1, MORF4L1, GEMIN2, PHF1, OAZ1, CTNNB1, CNP, BAZ1B, ACACA, SALL1, ZIK1, TRAF3, AKAP10, M6PR, ZBTB22, KAT14, PEX11B, ZNF281,
ENPP5, OSTM1, WNT4, LIG1, PHLPP2, BCL9L, CELA1, GRK2, IRF2BPL, ASAH2, YWHAZ, DOCK5, TGM5, OGG1, KRT4, CASP8AP2, ACAT2, KLF5, TMED2, DNAJB4, PSMD4, GSS, FOXL2, SREBF2, NRF1,
CIC, APOA2, RAB33A, TRAFD1, SSBP2, ZNF200, PAICS, PPP2R5A, PSMB1, USP9X, SLC25A22, SLC16A8, RAB7A, RREB1, ZNF595, H3C11, SKIL, OR2T5, B4GALT7, NID1, TCF19, IGF2, CYLD, PPM1A, DHX8,
SLC30A8, SFTPB, BPGM, SLC19A3, SUCLG2, MMP14, ARSB, HIF1A, EZH2, KCNJ2, LILRA4, IGFBP4, TAL1, MORC1, DRD3, AGAP2, URM1, OR7E5P, PRPH2, FOXS1, TMEFF2, CLCN1, FBXO21, ICAM5, TNFRSF8,
LAD1, ART5, HNF1A, SCD, ADSL, SRSF8, E4F1, ANP32B, SKA2, CASP7, CXCL6, PPP6C, ENSA, AAK1, HS6ST2, SLC28A1, TNP1, FBXW4P1, PSKH1, CETP, BMP5, SLC27A5, SPINK4, NPTX2, HABP2,
NR2E1, ALDH8A1, PRDX6, TPST2, UGP2, UBQLN1, MED30, IVD, AATF, MICA, AMDHD2, TUBGCP3, AEBP1, TMLHE, CCL24, SOHLH1, H1-7, TAMALIN, RFX1, PTPRN2, USP5, MDC1, ATP6V1B2, ZNF217, SLC35B1,
KCNJ5-AS1, OVOL1, ZNF248, ZP2, GK, PLOD1, COL14A1, TP53, ZNF462, NODAL, USP18, GBA1, CD58, PDXK, ABCC5, DDX19B, STX12, PTGR2, NDUFC2-KCTD14, ST3GAL3, USP7, CEBPZ, RAB11FIP4, HEMK1, PRICKLE1,
EIF2B4, XPNPEP3, FERMT1, DHRS4L1, RCSD1, NF1, TNFRSF10D, GPR141, JOSD1, PSMA4, SNX29, C5AR1, KDM3A, MATR3, GTF3A, DUSP18, ADAM21, KLRB1, PHF6, PRDM10, EXOSC4, AMY2B, PHF3, FETUB, ADGRD1,
SCAP, SLC16A12, EIF2B3, PGAM1, GRHL2, SLC5A3, ITGA3
